# cytoplasmic microtubule (GO:0005881)

Organism: Danio rerio
Source: FishEnrichr library GO Cellular Component 2018
Set type: genes annotated to a Gene Ontology cellular component

Genes (14):
- apc2 (APC regulator of WNT signaling pathway 2)
- arl3b (ARF like GTPase 3b)
- clasp2 (cytoplasmic linker associated protein 2)
- mapre1a (microtubule-associated protein, RP/EB family, member 1a)
- mapre1b (microtubule-associated protein, RP/EB family, member 1b)
- mapre2 (microtubule-associated protein, RP/EB family, member 2)
- mapre3a (microtubule-associated protein, RP/EB family, member 3a)
- mapre3b (microtubule-associated protein, RP/EB family, member 3b)
- pafah1b1a (platelet-activating factor acetylhydrolase 1b, regulatory subunit 1a)
- pafah1b1b (platelet-activating factor acetylhydrolase 1b, regulatory subunit 1b)
- reep2 (receptor accessory protein 2)
- selenos (selenoprotein S)
- si:ch1073-266p11
- si:ch211-220d9
